Organism: Homo sapiens
Source: DSigDB
Evidence: text mining of abstracts

Genes named with it (3):
- AVPR1A (arginine vasopressin receptor 1A): PMID 23519387, 23456393, 23109779, 21813818, 24259735, 21792136
- IFNAR1 (interferon alpha and beta receptor subunit 1): PMID 23307545, 23546432, 20064953, 21792136, 20608824, 24041963
- NONO (non-POU domain containing octamer binding): PMID 23307545, 20471258, 21813818, 21451459, 22375852, 20594854

Compound: Conivaptan
